facioscapulohumeral muscular dystrophy 3
Rattus norvegicus, Alliance of Genome Resources disease annotations

A facioscapulohumeral muscular dystrophy characterized by adult onset of proximal muscle weakness affecting the face, neck, scapular muscles, and upper and lower limbs that has material basis in the combination of a homozygous mutation in the LRIF1 gene on chromosome 1p13 and presence of a haplotype on chromosome 4 that is permissive for DUX4 expression.

Identifier: DOID:0060917
Synonyms: facioscapulohumeral muscular dystrophy 3, digenic; facioscapulohumeral muscular dystrophy type 3; FSHD3
Parent terms: is a digenic disease; is a facioscapulohumeral muscular dystrophy
Evidence codes: IEA electronic annotation

Associated genes (1):
- Lrif1 (ligand dependent nuclear receptor interacting factor 1): implicated via orthology, IEA based on LRIF1 (Hsa)
